Organism: Homo sapiens
Source: Enrichr library PheWeb 2019
Set type: genes mapped to variants associated with a trait
Resource: http://pheweb.sph.umich.edu/

Genes (30):
AL445989.1 CDH9 COX18 DENND4A DPP8 FGF12 HNF1B ITGA1 ITGA2 KIF6 LAPTM4B LONRF1 LRFN3 MACROD2 MKRN2OS MYO1B NPFFR2 PSD3 PTPN3 SDK2 TCL1B TMEM161B TMEM40 TMEM63C TRIM77
TSEN2 WSCD2 ZDHHC11 ZDHHC11B ZNF33B

Set: Transient cerebral ischemia
